PMC8346571-41467 2021 25105 MOESM7 ESM.xlsx-m6Am down-Unnamed 3
Homo sapiens, Enrichr library Rummagene signatures

Study: PMC8346571
Set type: gene sets mined from supplementary tables of open-access papers
Resource: https://rummagene.com/

Labelled down (31):
ABCF2 ABCF2-H2BK1 CNFN DDT DDTL DHRS4 DHRS4L1 DHRS4L2 DLX6 DNAJB1 FABP5 FABP5P3 INHBC KIF3B LBHD1 MAPK1IP1L MFSD11 NCOA5 PCGF2 PHF23 PTP4A1 RO60 SLC17A5 SLC25A5 SZRD1
TMEM107 TMPO VCF1 ZCCHC3 ZIC2 ZNF644
